TBC RABGAPs
Rattus norvegicus, Reactome, Enrichment Map gene sets

Identifier: 10186749
Note: members projected from human orthologs

Genes (34):
Arf6, Gabarap, Gabarapl2, Map1lc3b, Optn, Rab11a, Rab11b, Rab33a, Rab33b, Rab35, Rab4a, Rab6a, Rab6b, Rab7a, Rab7b, Rab8a, Rab8b, Rabgap1, Sytl1, Tbc1d10a, Tbc1d10b, Tbc1d10c, Tbc1d13, Tbc1d14, Tbc1d15,
Tbc1d16, Tbc1d17, Tbc1d2, Tbc1d24, Tbc1d25, Tbc1d7, Tsc1, Tsc2, Ulk1
